# fluphenazine

Organism: Homo sapiens
Source: DrugCentral

Targets (47):
- ADORA3 (adenosine A3 receptor): pKi 5.171; gpcr
- ADRA1A (adrenoceptor alpha 1A): pKi 8.191; gpcr
- ADRA1B (adrenoceptor alpha 1B): pKi 7.886; gpcr
- ADRA1D (adrenoceptor alpha 1D): pKi 8.019; gpcr
- ADRA2A (adrenoceptor alpha 2A): pKi 6.503; gpcr
- ADRA2B (adrenoceptor alpha 2B): pKi 7.087; gpcr
- ADRA2C (adrenoceptor alpha 2C): pKi 7.539; gpcr
- ADRB3 (adrenoceptor beta 3): pKi 4.655; gpcr
- CHRM1 (cholinergic receptor muscarinic 1): pKi 6; gpcr
- CHRM2 (cholinergic receptor muscarinic 2): pKi 5.575; gpcr
- CHRM3 (cholinergic receptor muscarinic 3): pKi 5.999; gpcr
- CHRM4 (cholinergic receptor muscarinic 4): pKi 6.315; gpcr
- CHRM5 (cholinergic receptor muscarinic 5): pKi 6.447; gpcr
- DRD1 (dopamine receptor D1): pKi 7.649; gpcr
- DRD2 (dopamine receptor D2): antagonist; mechanism of action; pKi 9.269; gpcr
- DRD3 (dopamine receptor D3): pKi 9.37; gpcr
- DRD4 (dopamine receptor D4): pKi 7.535; gpcr
- DRD5 (dopamine receptor D5): pKi 7.887; gpcr
- EGFR (epidermal growth factor receptor): pIC50 4.397; kinase
- ERBB2 (erb-b2 receptor tyrosine kinase 2): pIC50 4.708; kinase
- FYN (FYN proto-oncogene, Src family tyrosine kinase): pIC50 5.097; kinase
- HRH1 (histamine receptor H1): pKi 7.793; gpcr
- HRH2 (histamine receptor H2): pKi 6.252; gpcr
- HTR1A (5-hydroxytryptamine receptor 1A): pKi 6.838; gpcr
- HTR1B (5-hydroxytryptamine receptor 1B): pKi 6.476; gpcr
- HTR1D (5-hydroxytryptamine receptor 1D): pKi 6.476; gpcr
- HTR1E (5-hydroxytryptamine receptor 1E): pKi 6.268; gpcr
- HTR2A (5-hydroxytryptamine receptor 2A): pKi 8.044; gpcr
- HTR2B (5-hydroxytryptamine receptor 2B): pKi 7.602; gpcr
- HTR2C (5-hydroxytryptamine receptor 2C): pKi 7.456; gpcr
- HTR5A (5-hydroxytryptamine receptor 5A): pKi 6.839; gpcr
- HTR6 (5-hydroxytryptamine receptor 6): pKi 7.464; gpcr
- HTR7 (5-hydroxytryptamine receptor 7): pKi 8.097; gpcr
- KCNH2 (potassium voltage-gated channel subfamily H member 2): pKi 5.33; ion channel
- KCNK2 (potassium two pore domain channel subfamily K member 2): pIC50 5.33; ion channel
- MC5R (melanocortin 5 receptor): pKi 5.049; gpcr
- OPRD1 (opioid receptor delta 1): pKi 5.072; gpcr
- OPRK1 (opioid receptor kappa 1): pKi 5.005; gpcr
- OPRM1 (opioid receptor mu 1): pKi 5.075; gpcr
- SCN1A (sodium voltage-gated channel alpha subunit 1): pIC50 5.43; ion channel
- SCN2A (sodium voltage-gated channel alpha subunit 2): pIC50 5.43; ion channel
- SCN3A (sodium voltage-gated channel alpha subunit 3): pIC50 5.43; ion channel
- SIGMAR1 (sigma receptor chaperone 1): pKi 8.067; membrane receptor
- SLC6A2 (solute carrier family 6 member 2): pKi 5.711; transporter
- SLC6A3 (solute carrier family 6 member 3): pKi 5.788; transporter
- SLC6A4 (solute carrier family 6 member 4): pKi 6.101; transporter
- TACR2 (tachykinin receptor 2): pKi 5.125; gpcr
